protein import into the intermembrane space via the disulfide relay system
Rattus norvegicus, Gene Ontology annotations

The import of small cysteine-containing proteins from the cytosol across the outer mitochondrial membrane via the TOM complex driven by oxidative folding.

Identifier: GO:0160203
Synonyms: MIA pathway; mitochondrial disulfide relay system; mitochondrial intermembrane space assembly pathway
Parent terms: is a protein import into mitochondrial intermembrane space
Aspect: biological process
Evidence codes: IBA biological aspect of ancestor; IEA electronic annotation; ISO sequence orthology; ISS sequence or structural similarity

Genes annotated directly (3):
- Aifm1 (apoptosis inducing factor, mitochondria associated 1): involved in, IBA; IEA; ISO
- Chchd4 (coiled-coil-helix-coiled-coil-helix domain containing 4): involved in, ISS; ISO
- Gfer (growth factor, augmenter of liver regeneration): involved in, ISO
